Relations of Homo sapiens MRPL52 in curated interaction databases, through Pathway Commons

MRPL52 interacts with ABT1 (BioGRID) [PMID 33961781]; ACAD9 (BioGRID) [PMID 32877691]; ALYREF (IntAct/BioGRID) [PMID 30833792]; APP (BioGRID) [PMID 21832049]; ARGLU1 (IntAct) [PMID 30698747]; BCKDK (BioGRID) [PMID 33961781]; C1QBP (BioGRID) [PMID 32877691]; CBX6 (BioGRID) [PMID 33961781]; CREB1 (BioGRID) [PMID 33961781]; CS (BioGRID) [PMID 32877691]; CUL7 (BioGRID) [PMID 22939629]; DDX28 (BioGRID) [PMID 22939629]; ERLEC1 (BioGRID) [PMID 22939629]; EXD2 (BioGRID) [PMID 32877691]; FASTKD2 (BioGRID) [PMID 32877691, 33961781]; FBXW8 (BioGRID) [PMID 31343991]; FGF8 (IntAct/BioGRID) [PMID 28514442, 33961781]; GADD45GIP1 (IntAct/BioGRID) [PMID 25278503, 28892042, 33961781]; GATD3 (BioGRID) [PMID 32877691]; GFM1 (BioGRID) [PMID 32877691]; GFM2 (BioGRID) [PMID 32877691]; GLI4 (BioGRID) [PMID 33961781]; GRSF1 (BioGRID) [PMID 32877691]; H1-1 (BioGRID) [PMID 33961781]; H1-7 (BioGRID) [PMID 33961781].
MRPL52 interacts with H2AB2 (BioGRID) [PMID 33961781]; H2AB3 (BioGRID) [PMID 33961781]; HINT2 (BioGRID) [PMID 32877691]; HNRNPA1 (IntAct/BioGRID) [PMID 26186194, 28514442, 33961781]; HNRNPU (BioGRID) [PMID 22939629, 33961781]; KIF2C (IntAct/BioGRID) [PMID 26496610]; LARP7 (BioGRID) [PMID 29845934]; LRPPRC (BioGRID) [PMID 32877691]; LUC7L (IntAct/BioGRID) [PMID 28514442, 33961781]; MALSU1 (IntAct/BioGRID) [PMID 28892042, 33961781]; MDH2 (BioGRID) [PMID 32877691]; METTL17 (BioGRID) [PMID 32877691]; MIEF1 (IntAct) [PMID 28892042]; MRPL1 (IntAct/BioGRID) [PMID 26496610, 33961781]; MRPL10 (IntAct/BioGRID) [PMID 25278503, 28892042, 33961781]; MRPL11 (IntAct/BioGRID) [PMID 25278503, 28892042, 32877691, 33961781]; MRPL12 (IntAct/BioGRID) [PMID 22939629, 28514442, 33961781]; MRPL13 (IntAct/BioGRID) [PMID 22939629, 25278503, 28892042, 33961781]; MRPL14 (IntAct) [PMID 25278503, 28892042]; MRPL15 (IntAct/BioGRID) [PMID 25278503, 28892042, 33961781]; MRPL16 (IntAct/BioGRID) [PMID 25278503, 28892042, 33961781]; MRPL17 (IntAct/BioGRID) [PMID 25278503, 28892042, 33961781]; MRPL18 (IntAct/BioGRID) [PMID 25278503, 28892042, 33961781]; MRPL19 (IntAct/BioGRID) [PMID 25278503, 28892042, 33961781]; MRPL2 (IntAct/BioGRID) [PMID 25278503, 28892042, 33961781].
MRPL52 interacts with MRPL20 (IntAct/BioGRID) [PMID 25278503, 28892042, 33961781]; MRPL21 (IntAct/BioGRID) [PMID 25278503, 28892042, 33961781]; MRPL22 (IntAct/BioGRID) [PMID 25278503, 28892042, 33961781]; MRPL23 (IntAct/BioGRID) [PMID 22939629, 25278503, 28892042, 33961781]; MRPL24 (IntAct/BioGRID) [PMID 25278503, 28892042, 33961781]; MRPL27 (IntAct/BioGRID) [PMID 25278503, 28892042, 33961781]; MRPL28 (IntAct/BioGRID) [PMID 25278503, 28892042, 33961781]; MRPL3 (IntAct/BioGRID) [PMID 22939629, 25278503, 28892042, 33961781]; MRPL30 (IntAct/BioGRID) [PMID 25278503, 28892042, 33961781]; MRPL32 (IntAct/BioGRID) [PMID 22939629, 25278503, 28892042, 33961781]; MRPL33 (IntAct) [PMID 25278503, 28892042]; MRPL34 (IntAct/BioGRID) [PMID 25278503, 28892042, 33961781]; MRPL35 (IntAct/BioGRID) [PMID 25278503, 28892042, 33961781]; MRPL36 (IntAct) [PMID 25278503, 28892042]; MRPL37 (IntAct/BioGRID) [PMID 25278503, 28892042, 33961781]; MRPL38 (IntAct/BioGRID) [PMID 22939629, 25278503, 28892042, 30021884, 33961781]; MRPL39 (IntAct/BioGRID) [PMID 22939629, 25278503, 28892042, 33961781]; MRPL4 (IntAct/BioGRID) [PMID 25278503, 26186194, 28514442, 28892042, 33961781]; MRPL40 (IntAct/BioGRID) [PMID 22939629, 25278503, 28892042, 33961781]; MRPL41 (IntAct/BioGRID) [PMID 22939629, 25278503, 28892042, 33961781]; MRPL42 (IntAct/BioGRID) [PMID 25278503, 28892042, 33961781]; MRPL43 (IntAct/BioGRID) [PMID 25278503, 28892042, 33961781]; MRPL44 (IntAct/BioGRID) [PMID 25278503, 28892042, 33961781]; MRPL45 (IntAct/BioGRID) [PMID 25278503, 28892042, 33961781]; MRPL46 (IntAct/BioGRID) [PMID 25278503, 28892042, 33961781].
MRPL52 interacts with MRPL47 (IntAct/BioGRID) [PMID 25278503, 28892042, 33961781]; MRPL48 (IntAct/BioGRID) [PMID 25278503, 28892042, 33961781]; MRPL49 (IntAct/BioGRID) [PMID 22939629, 25278503, 28892042, 33961781]; MRPL50 (IntAct/BioGRID) [PMID 25278503, 26496610, 28514442, 28892042, 33961781]; MRPL51 (IntAct/BioGRID) [PMID 22939629, 25278503, 28892042, 33961781]; MRPL53 (IntAct/BioGRID) [PMID 25278503, 28892042, 33961781]; MRPL54 (IntAct) [PMID 28892042]; MRPL55 (IntAct/BioGRID) [PMID 22939629, 28892042, 33961781]; MRPL57 (IntAct/BioGRID) [PMID 25278503, 28892042, 33961781]; MRPL58 (IntAct/BioGRID) [PMID 22939629, 25278503, 28892042, 32877691, 33961781]; MRPL9 (IntAct/BioGRID) [PMID 25278503, 26496610, 28892042, 33961781]; MRPS12 (BioGRID) [PMID 32877691]; MRPS18A (IntAct/BioGRID) [PMID 25278503, 28892042, 33961781]; MRPS26 (BioGRID) [PMID 32877691]; MRPS30 (IntAct/BioGRID) [PMID 25278503, 26186194, 28514442, 28892042, 33961781]; MRRF (BioGRID) [PMID 32877691]; MTERF3 (BioGRID) [PMID 32877691, 33961781]; MTG1 (BioGRID) [PMID 32877691]; MTG2 (BioGRID) [PMID 32877691]; MTIF3 (BioGRID) [PMID 32877691]; MTRES1 (BioGRID) [PMID 32877691]; MTRF1L (BioGRID) [PMID 32877691]; MTRFR (BioGRID) [PMID 32877691]; MYC (BioGRID) [PMID 35013218]; MYCN (BioGRID) [PMID 35013218].
MRPL52 interacts with NCBP3 (BioGRID) [PMID 33961781]; NDUFAB1 (IntAct) [PMID 28892042]; NEIL1 (BioGRID) [PMID 33961781]; NGRN (BioGRID) [PMID 32877691]; NPM1 (BioGRID) [PMID 23402259]; OBSL1 (BioGRID) [PMID 31343991]; OXA1L (BioGRID) [PMID 33961781]; PABPC5 (BioGRID) [PMID 33961781]; PAK3 (BioGRID) [PMID 33961781]; PDCD11 (BioGRID) [PMID 33961781]; PMPCA (BioGRID) [PMID 32877691]; PMPCB (BioGRID) [PMID 32877691]; PRKCZ (BioGRID) [PMID 29491746]; PRR3 (BioGRID) [PMID 33961781]; PTCD1 (BioGRID) [PMID 33961781]; RARA (BioGRID) [PMID 23402259]; RBM3 (BioGRID) [PMID 26472337]; RBMS2 (BioGRID) [PMID 33961781]; RC3H1 (BioGRID) [PMID 30209976]; RC3H2 (BioGRID) [PMID 30209976]; RHOG (BioGRID) [PMID 31871319]; RPL10 (BioGRID) [PMID 33961781]; RPL13 (BioGRID) [PMID 33961781]; RPL13A (BioGRID) [PMID 33961781]; RPL17 (BioGRID) [PMID 33961781].
MRPL52 interacts with RPL19 (BioGRID) [PMID 33961781]; RPL23A (BioGRID) [PMID 33961781]; RPL26L1 (BioGRID) [PMID 33961781]; RPL3 (BioGRID) [PMID 33961781]; RPL35 (BioGRID) [PMID 33961781]; RPL36AL (BioGRID) [PMID 33961781]; RPL4 (BioGRID) [PMID 33961781]; RPL7A (BioGRID) [PMID 33961781]; RPS18 (BioGRID) [PMID 22939629]; RPS2 (IntAct/BioGRID) [PMID 26186194, 28514442, 33961781]; RPS3A (BioGRID) [PMID 33961781]; RPS6 (BioGRID) [PMID 33961781]; RPS8 (BioGRID) [PMID 33961781]; RPS9 (BioGRID) [PMID 33961781]; RRS1 (IntAct/BioGRID) [PMID 28514442, 33961781]; S100P (BioGRID) [PMID 33961781]; SLIRP (BioGRID) [PMID 32877691]; SRSF3 (BioGRID) [PMID 33961781]; SRSF5 (BioGRID) [PMID 33961781]; SRSF6 (BioGRID) [PMID 33961781]; SRSF7 (BioGRID) [PMID 33961781]; SSBP1 (BioGRID) [PMID 32877691]; TACO1 (BioGRID) [PMID 32877691]; TBRG4 (BioGRID) [PMID 32877691]; TMEM177 (BioGRID) [PMID 22939629].
MRPL52 interacts with TMEM70 (BioGRID) [PMID 32877691]; TRUB2 (BioGRID) [PMID 32877691]; TSFM (BioGRID) [PMID 32877691]; TSR1 (BioGRID) [PMID 22939629]; TUFM (BioGRID) [PMID 32877691]; YARS2 (BioGRID) [PMID 33961781]; YBX1 (BioGRID) [PMID 33961781]; ZC3H3 (BioGRID) [PMID 33961781]; ZC3HAV1 (BioGRID) [PMID 29395067]; ZNF2 (IntAct/BioGRID) [PMID 28514442, 33961781]; ZNF346 (BioGRID) [PMID 33961781]; ZNF574 (BioGRID) [PMID 33961781]; ZRANB1 (BioGRID) [PMID 35944360].
MRPL52 is in a complex with DAP3 (CORUM) [PMID 14681386]; GADD45GIP1 (IntAct) [PMID 14681455, 25838379, 26789594, 27023846]; KGD4 (CORUM) [PMID 14681386]; LACTB (CORUM) [PMID 14681386]; MRPL1 (IntAct/CORUM) [PMID 14681386, 14681455, 25838379, 26789594, 27023846]; MRPL10 (IntAct/CORUM) [PMID 14681386, 14681455, 25838379, 26789594, 27023846]; MRPL11 (IntAct/CORUM) [PMID 14681386, 14681455, 25838379, 26789594, 27023846]; MRPL12 (IntAct/CORUM) [PMID 14681386, 14681455, 25838379, 26789594, 27023846]; MRPL13 (IntAct/CORUM) [PMID 14681386, 14681455, 25838379, 26789594, 27023846]; MRPL14 (IntAct/CORUM) [PMID 14681386, 14681455, 25838379, 26789594, 27023846]; MRPL15 (IntAct/CORUM) [PMID 14681386, 14681455, 25838379, 26789594, 27023846]; MRPL16 (IntAct/CORUM) [PMID 14681386, 14681455, 25838379, 26789594, 27023846]; MRPL17 (IntAct/CORUM) [PMID 14681386, 14681455, 25838379, 26789594, 27023846]; MRPL18 (IntAct/CORUM) [PMID 14681386, 14681455, 25838379, 26789594, 27023846]; MRPL19 (IntAct/CORUM) [PMID 14681386, 14681455, 25838379, 26789594, 27023846]; MRPL2 (IntAct/CORUM) [PMID 14681386, 14681455, 25838379, 26789594, 27023846]; MRPL20 (IntAct/CORUM) [PMID 14681386, 14681455, 25838379, 26789594, 27023846]; MRPL21 (IntAct/CORUM) [PMID 14681386, 14681455, 25838379, 26789594, 27023846]; MRPL22 (IntAct/CORUM) [PMID 14681386, 14681455, 25838379, 26789594, 27023846]; MRPL23 (IntAct/CORUM) [PMID 14681386, 14681455, 25838379, 26789594, 27023846]; MRPL24 (IntAct/CORUM) [PMID 14681386, 14681455, 25838379, 26789594, 27023846]; MRPL27 (IntAct/CORUM) [PMID 14681386, 14681455, 25838379, 26789594, 27023846]; MRPL28 (IntAct/CORUM) [PMID 14681386, 14681455, 25838379, 26789594, 27023846]; MRPL3 (IntAct/CORUM) [PMID 14681386, 14681455, 25838379, 26789594, 27023846]; MRPL30 (IntAct/CORUM) [PMID 14681386, 14681455, 25838379, 26789594, 27023846].
MRPL52 is in a complex with MRPL32 (IntAct/CORUM) [PMID 14681386, 14681455, 25838379, 26789594, 27023846]; MRPL33 (IntAct/CORUM) [PMID 14681386, 14681455, 25838379, 26789594, 27023846]; MRPL34 (IntAct/CORUM) [PMID 14681386, 14681455, 25838379, 26789594, 27023846]; MRPL35 (IntAct/CORUM) [PMID 14681386, 14681455, 25838379, 26789594, 27023846]; MRPL36 (IntAct/CORUM) [PMID 14681386, 14681455, 25838379, 26789594, 27023846]; MRPL37 (IntAct/CORUM) [PMID 14681386, 14681455, 25838379, 26789594, 27023846]; MRPL38 (IntAct/CORUM) [PMID 14681386, 14681455, 25838379, 26789594, 27023846]; MRPL39 (IntAct/CORUM) [PMID 14681386, 14681455, 25838379, 26789594, 27023846]; MRPL4 (IntAct/CORUM) [PMID 14681386, 14681455, 25838379, 26789594, 27023846]; MRPL40 (IntAct/CORUM) [PMID 14681386, 14681455, 25838379, 26789594, 27023846]; MRPL41 (IntAct/CORUM) [PMID 14681386, 14681455, 25838379, 26789594, 27023846]; MRPL42 (IntAct/CORUM) [PMID 14681386, 14681455, 25838379, 26789594, 27023846]; MRPL43 (IntAct/CORUM) [PMID 14681386, 14681455, 25838379, 26789594, 27023846]; MRPL44 (IntAct/CORUM) [PMID 14681386, 14681455, 25838379, 26789594, 27023846]; MRPL45 (IntAct/CORUM) [PMID 14681386, 14681455, 25838379, 26789594, 27023846]; MRPL46 (IntAct/CORUM) [PMID 14681386, 14681455, 25838379, 26789594, 27023846]; MRPL47 (IntAct/CORUM) [PMID 14681386, 14681455, 25838379, 26789594, 27023846]; MRPL48 (IntAct/CORUM) [PMID 14681386, 14681455, 25838379, 26789594, 27023846]; MRPL49 (IntAct/CORUM) [PMID 14681386, 14681455, 25838379, 26789594, 27023846]; MRPL50 (IntAct/CORUM) [PMID 14681386, 14681455, 25838379, 26789594, 27023846]; MRPL51 (IntAct/CORUM) [PMID 14681386, 14681455, 25838379, 26789594, 27023846]; MRPL53 (IntAct/CORUM) [PMID 14681386, 14681455, 25838379, 26789594, 27023846]; MRPL54 (IntAct/CORUM) [PMID 14681386, 14681455, 25838379, 26789594, 27023846]; MRPL55 (IntAct/CORUM) [PMID 14681386, 14681455, 25838379, 26789594, 27023846]; MRPL57 (IntAct) [PMID 14681455, 25838379, 26789594, 27023846].
MRPL52 is in a complex with MRPL58 (IntAct) [PMID 14681455, 25838379, 26789594, 27023846]; MRPL9 (IntAct/CORUM) [PMID 14681386, 14681455, 25838379, 26789594, 27023846]; MRPS10 (CORUM) [PMID 14681386]; MRPS11 (CORUM) [PMID 14681386]; MRPS12 (CORUM) [PMID 14681386]; MRPS14 (CORUM) [PMID 14681386]; MRPS15 (CORUM) [PMID 14681386]; MRPS16 (CORUM) [PMID 14681386]; MRPS17 (CORUM) [PMID 14681386]; MRPS18A (IntAct/CORUM) [PMID 14681386, 14681455, 25838379, 26789594, 27023846]; MRPS18B (CORUM) [PMID 14681386]; MRPS18C (CORUM) [PMID 14681386]; MRPS2 (CORUM) [PMID 14681386]; MRPS21 (CORUM) [PMID 14681386]; MRPS22 (CORUM) [PMID 14681386]; MRPS23 (CORUM) [PMID 14681386]; MRPS24 (CORUM) [PMID 14681386]; MRPS25 (CORUM) [PMID 14681386]; MRPS26 (CORUM) [PMID 14681386]; MRPS27 (CORUM) [PMID 14681386]; MRPS28 (CORUM) [PMID 14681386]; MRPS30 (IntAct/CORUM) [PMID 14681386, 14681455, 25838379, 26789594, 27023846]; MRPS31 (CORUM) [PMID 14681386]; MRPS33 (CORUM) [PMID 14681386]; MRPS34 (CORUM) [PMID 14681386].
MRPL52 is in a complex with MRPS35 (CORUM) [PMID 14681386]; MRPS5 (CORUM) [PMID 14681386]; MRPS6 (CORUM) [PMID 14681386]; MRPS7 (CORUM) [PMID 14681386]; MRPS9 (CORUM) [PMID 14681386].